GO term: retinal ganglion cell axon guidance
Species: Macaca mulatta
Database: Gene Ontology annotations
Description: The process in which the migration of an axon growth cone of a retinal ganglion cell (RGC) is directed to its target in the brain in response to a combination of attractive and repulsive cues.
Identifier: GO:0031290
Synonyms: retinal ganglion cell axon pathfinding
Parent terms: is a axon guidance
Aspect: biological process
Evidence codes: IBA biological aspect of ancestor; IEA electronic annotation

Genes annotated directly (3):
- PTPRM (protein tyrosine phosphatase receptor type M): involved in, IEA
- SLIT2 (slit guidance ligand 2): involved in, IEA; IBA
- VEGFA (vascular endothelial growth factor A): involved in, IEA
